Organism: Homo sapiens
Source: HGNC gene groups

Members (3):
- PLOD1
- PLOD2
- PLOD3

Gene group: Procollagen-lysine,2-oxoglutarate 5-dioxygenase family (PLOD)
References: PMID:30003082.
Identifier: HGNC group 2023
